Organism: Homo sapiens
Source: Harmonizome dataset PFOCR Pathway Figure Associations 2024
Set type: pathway
Association: protein-pathway associations extracted from figures in published literature
Measurement: association by literature curation

Genes (11):
SIRT1 AHR NLRP3 HMGB1 FABP5 STAT3 AIM2 VCP FRK TRIM33 DUSP1

Gene set: PMC11172960__F2
Putative molecular targets and their associated signaling pathways for psoriasis in keratinocytes (Pathway Figure Optical Character Recognition, )
Study: PMC11172960
Link: https://pfocr.wikipathways.org/figures/PMC11172960__F2.html
